# Carbetocinum [INN-Latin]

Organism: Homo sapiens
Source: DSigDB
Evidence: text mining of abstracts

Genes named with it (2):
- HBB (hemoglobin subunit beta): PMID 21336835, 22082783, 21966836, 23233289, 23689739, 24616793
- OXTR (oxytocin receptor): PMID 21415725, 24449564, 24129263, 20232054, 20232054, 23872370
